BL1050 (C11orf30)
Homo sapiens, Harmonizome dataset NURSA Protein Complexes

Set type: protein complex
Association: protein-protein complex associations by identification of protein in complex recovered using IP-MS
Measurement: protein complex by immuno-precipitation followed by mass spectrometry

Genes (322):
ABR, ACTB, ACTC1, ACTG1, ACTG2, ACTL6A, AHNAK, ALYREF, ANKRD27, ANXA2, API5, ARFGAP3, ARHGEF2, BACH1, BAG3, BCR, BRCC3, BRIX1, C1orf226, CALU, CCAR2, CCDC154, CCDC6, CCT4, CDC5L,
CDKN2AIP, CLASP1, COIL, COPZ1, CRBN, CRTC3, CRYBG1, CSE1L, CSTA, CTBP2, DCD, DDB1, DDX17, DDX19A, DDX21, DDX39A, DDX3Y, DDX46, DDX5, DDX50, DDX52, DHX15, DHX33, DHX9, DIDO1,
DKC1, DNAH8, DNM2, DSG1, DSP, DYNC1H1, EBNA1BP2, EEF1A1, EEF1A2, EIF4A1, EIF4A2, EIF4A3, ELAVL1, EMSY, EPRS1, ETS2, EXOSC10, EXOSC3, EXOSC6, EXOSC8, FBL, FHL2, FHL3, FIP1L1, FIS1,
FLNA, FLNB, FUBP3, GABBR2, GAR1, GARNL3, GATAD1, GATAD2B, GLS, GTF2I, GTF3C3, GTF3C4, GTF3C5, GYS1, H1-1, H1-10, H1-3, H2AC8, HCFC1, HDAC1, HDAC2, HIP1, HIP1R, HK1, HK2,
HK3, HLTF, HNRNPA0, HNRNPA1, HNRNPA2B1, HNRNPA3, HNRNPAB, HNRNPF, HNRNPH2, HNRNPK, HNRNPM, HNRNPR, HNRNPU, HRNR, HSD17B4, HSP90AA1, HSP90AB1, HSPA1B, HSPA1L, HSPA2, HSPA5, HSPA6, HSPA8, HSPA9, HSPB1,
ILF2, ILF3, INO80, INTS4, IQGAP1, IRX4, JUP, KDM1A, KDM5A, KDM5B, KDM5D, KHDRBS1, KHSRP, KIF23, KLC4, KLF5, KPNA2, KPNB1, LARP7, LMNA, LYAR, MAD1L1, MAGED2, MATR3, MDC1,
MKI67, MORF4L1, MORF4L2, MTA2, MTREX, MYBBP1A, MYH14, NAB2, NACA, NAT10, NELFA, NHP2, NOLC1, NOP2, NOP56, NOP58, NOS1AP, NPM1, NRF1, NUCLEOLIN, NUDT21, NUMA1, NUP153, PCBP1, PCBP2,
PCBP3, PCCA, PCCB, PCMTD1, PDCD10, PDS5A, PHF12, PHF8, PHGDH, PKP3, PLEC, PLOD1, PLOD3, POLDIP3, POLR1C, POLR1G, PRDX2, PRPF19, PRPF31, PRPF4, PRPF40A, PRPF8, PTBP1, PUF60, RAD18,
RAVER1, RBBP4, RBBP7, RBM10, RBM15, RBM25, RBM39, RBM4, RBMX, RBMXL1, RCN1, RCOR1, RELA, RFC1, RFC2, RFC3, RFC4, RFC5, RIF1, RPL10, RPL10A, RPL11, RPL12, RPL13, RPL14,
RPL15, RPL17P39, RPL18, RPL21, RPL23A, RPL24, RPL3, RPL4, RPL5, RPL6, RPL7, RPL7A, RPL8, RPLP0, RPLP2, RPRD2, RPS2, RPS27A, RPS3, RPS3A, RPS4Y1, RPS6, RPS8, RREB1, RUVBL1,
RUVBL2, SCAF11, SCRIB, SCYL1, SEPTIN9, SF3B1, SFPQ, SIN3B, SMARCA4, SMARCC2, SMARCE1, SMC1A, SNAPC1, SNAPC2, SNAPC3, SNAPC4, SP1, SPACA7, SPATS2, SRP14, SRRM2, SRSF3, SUPT16H, SYNCRIP, TARDBP,
TBC1D22A, TBL3, TCOF1, TMPO, TOP1, TOP1MT, TOP2A, TOP2B, TRA2B, TRIM21, TRIM28, TRIM39, TRIM43, TRIP13, TRPS1, TSC2, TUBA1B, TUBA1C, TUBA3E, TUBA4A, TUBAL3, TUBB, TUBB2A, TUBB3, TUBB4B,
TUBB6, U2AF1, U2AF2, UBA52, UBAP2L, UBQLN4, UBTF, VIM, WDR36, WDR5, WDR82, WTAP, XRCC6, XRN2, YWHAG, YWHAZ, ZBTB35, ZMYND8, ZNF148, ZNF335, ZNF687, ZYX
